organism hypersensitive desiccation WBPhenotype:0001418
Caenorhabditis elegans, WormEnrichr library Phenotypes WormBase 2018

Set type: genes associated with a phenotype

Genes (43):
21ur-15611, 21ur-8828, B0212.7, B0212.t1, bus-16, bus-17, bus-18, bus-4, bus-5, C15F1.13, cdr-2, cdr-3, cex-1, cex-2, ctl-1, cyp-33C9, daf-2, daf-6, dur-1, F56D1.13, fat-3, fat-4, fat-5, fat-6, fat-7,
glf-1, gpx-2, gpx-6, hsp-16.20, hsp-70, icl-1, lea-1, osm-11, osm-9, sod-1, spds-1, srf-10, srf-3, try-5, ttbk-5, uggt-2, ugt-1, W06D12.8
